ZNF480
Homo sapiens, miEAA, miRTarBase mature

microRNAs (21):
- hsa-miR-1246
- hsa-miR-4684-5p
- hsa-miR-1283
- hsa-miR-766-3p
- hsa-miR-3192-3p
- hsa-miR-4768-5p
- hsa-miR-6833-3p
- hsa-miR-4452
- hsa-miR-3925-3p
- hsa-miR-219b-5p
- hsa-miR-26b-5p
- hsa-miR-144-3p
- hsa-miR-4762-3p
- hsa-miR-139-5p
- hsa-miR-4502
- hsa-miR-6873-3p
- hsa-miR-770-5p
- hsa-miR-4712-5p
- hsa-miR-6809-3p
- hsa-miR-101-3p
- hsa-miR-6845-3p
